# abnormality of vitamin d metabolism

Organism: Homo sapiens
Source: Harmonizome dataset GWASdb SNP-Phenotype Associations
Set type: phenotype
Association: gene-phenotype associations by manual GWAS curation
Measurement: genetic association by data aggregation from genome-wide association and other genetic association studies

Genes (7):
GC, NADSYN1, CYP2R1, DAB1, RBFOX1, KMT2C, ADGRG5

Link: http://jjwanglab.org/gwasdb/gwasdb2/gwasdb2/go_trait/HP:0100511
